GOBP_PROTEIN_INSERTION_INTO_MEMBRANE
Homo sapiens, MSigDB 2026.2.Hs, GO biological process

protein insertion into membrane

Exact source: GO:0051205

Members (60):
- MAL (mal, T cell differentiation protein (MAL blood group))
- CAMLG (calcium modulating ligand)
- MTX3 (metaxin 3)
- EMC3 (ER membrane protein complex subunit 3)
- GRIN3B (glutamate ionotropic receptor NMDA type subunit 3B)
- BCS1L (BCS1 ubiquinol-cytochrome c reductase complex chaperone)
- MAIP1 (matrix AAA peptidase interacting protein 1)
- GET1 (guided entry of tail-anchored proteins factor 1)
- TOMM7 (translocase of outer mitochondrial membrane 7)
- TOMM20 (translocase of outer mitochondrial membrane 20)
- EMC2 (ER membrane protein complex subunit 2)
- TMEM147 (transmembrane protein 147)
- NOMO2 (NODAL modulator 2)
- TRAM1 (translocation associated membrane protein 1)
- EMC8 (ER membrane protein complex subunit 8)
- CCDC47 (coiled-coil domain containing 47)
- RTP3 (receptor transporter protein 3)
- NCLN (nicalin)
- SYT1 (synaptotagmin 1)
- SAMM50 (SAMM50 sorting and assembly machinery component)
- RAB5IF (RAB5 interacting factor)
- SGTA (small glutamine rich tetratricopeptide repeat co-chaperone alpha)
- EMC7 (ER membrane protein complex subunit 7)
- WDR83OS (WD repeat domain 83 opposite strand)
- EMC10 (ER membrane protein complex subunit 10)
- MTX2 (metaxin 2)
- EMC1 (ER membrane protein complex subunit 1)
- GET3 (guided entry of tail-anchored proteins factor 3, ATPase)
- COX18 (cytochrome c oxidase assembly factor COX18)
- TOMM6 (translocase of outer mitochondrial membrane 6)
- EGFR (epidermal growth factor receptor)
- MTCH2 (mitochondrial carrier 2)
- TOMM22 (translocase of outer mitochondrial membrane 22)
- TMCO1 (transmembrane and coiled-coil domains 1)
- TRAM2 (translocation associated membrane protein 2)
- TOMM5 (translocase of outer mitochondrial membrane 5)
- UBL4A (ubiquitin like 4A)
- RTP2 (receptor transporter protein 2)
- GET4 (guided entry of tail-anchored proteins factor 4)
- NOMO1 (NODAL modulator 1)
- TOMM70 (translocase of outer mitochondrial membrane 70)
- TMEM126A (transmembrane protein 126A)
- MOAP1 (modulator of apoptosis 1)
- WNK1 (WNK lysine deficient protein kinase 1)
- BAG6 (BAG cochaperone 6)
- SEC61A1 (SEC61 translocon subunit alpha 1)
- TOMM40 (translocase of outer mitochondrial membrane 40)
- TRAM1L1 (translocation associated membrane protein 1 like 1)
- EMC4 (ER membrane protein complex subunit 4)
- RTP1 (receptor transporter protein 1)
- MTX1 (metaxin 1)
- EMC6 (ER membrane protein complex subunit 6)
- NOMO3 (NODAL modulator 3)
- RTP4 (receptor transporter protein 4)
- MTCH1 (mitochondrial carrier 1)
- EMC9 (ER membrane protein complex subunit 9)
- MMGT1 (membrane magnesium transporter 1)
- REEP1 (receptor accessory protein 1)
- OXA1L (OXA1L mitochondrial inner membrane insertase)
- RTP5 (receptor transporter protein 5 (putative))
